# spermatogenic failure 32

Organism: Homo sapiens
Source: Rat Genome Database disease ontology annotations
Evidence codes: IAGP association of genotype and phenotype

A spermatogenic failure characterized by nonobstructive azoospermia, absence of spermatogenic cells and a Sertoli cell-only phenotype in testes that has material basis in heterozygous mutation in the SOHLH1 gene on chromosome 9q34.3.

Genes annotated directly (1):
- SOHLH1 (spermatogenesis and oogenesis specific basic helix-loop-helix 1): IAGP from OMIM; IAGP from ClinVar PMID:25741868

Identifier: DOID:0111925
Synonyms: SPGF32
Parent terms: is a autosomal dominant disease; is a spermatogenic failure
